PD128308
Homo sapiens, Probes & Drugs

Targets (6):
- CACNA1C (calcium voltage-gated channel subunit alpha1 C): biochemical pActivity 4.68
- KCNH2 (potassium voltage-gated channel subfamily H member 2): biochemical pActivity 5.66
- SCN5A (sodium voltage-gated channel alpha subunit 5): biochemical pActivity 4.68
- CYP2D6 (cytochrome P450 family 2 subfamily D member 6 (gene/pseudogene)): biochemical pActivity 5.03
- GPR142 (G protein-coupled receptor 142): cellular pActivity 7.76
- CYP3A4 (cytochrome P450 family 3 subfamily A member 4): biochemical pActivity 4.82
